Epidermolysis bullosa simplex with pyloric atresia
Homo sapiens, Orphanet rare diseases and associated genes

A rare, inherited, epidermolysis bullosa simplex characterized by generalized severe blistering with widespread congenital absence of skin and pyloric atresia that is usually fatal in infancy. Antenatally, pyloric atresia can manifest with polyhydramnios. If patients survive, they experience life-long skin fragility and nail dystrophy. Additional extracutaneous findings include failure to thrive, anemia, sepsis, intraoral blistering, enamel hypoplasia, urethral stenosis and urologic complications.

Identifier: ORPHA:158684
Parent terms: is a Epidermolysis bullosa simplex with extracutaneous involvement

Associated genes (2):
- ITGB4 (integrin subunit beta 4): disease-causing germline mutation(s)
- PLEC (plectin): disease-causing germline mutation(s), PMID:20052759 PMID:20301336
